# UTP15

Organism: Saccharomyces cerevisiae
Source: YeastEnrichr library PPI Hubs BioGRID 2018
Set type: interaction partners of the named gene

Genes (55):
BUD21, CIC1, CRM1, DHH1, DSN1, DUG2, ENP1, ERB1, FAF1, GFD2, GID12, KRR1, LSM12, MAK21, MMS22, MPP10, MRD1, NAN1, NOC4, NOP58, NOP9, ORC1, POL5, PRP43, PUF2,
PWP2, PXR1, ROK1, RPC82, RPL1A, RPS5, RRP12, RRP5, RRP9, RVS167, SBP1, SPB4, SRP40, SSB1, SSB2, SUI2, TFC3, TIF4631, TSR1, ULP2, UTP10, UTP18, UTP21, UTP4, UTP5,
UTP6, UTP7, UTP8, UTP9, VAM6
